Transcription factor: BHLHE22 (basic helix-loop-helix family member e22)
Species: Homo sapiens
Database: ChEA3 tissue library, adipose
Content: genes co-expressed with the factor in samples of this tissue

Co-expressed genes (300):
RPL7AP64 KB-67B5.12 RPL3P8 RP11-832N8.1 AL353662.1 UTS2 PARP4P2 GAPDHP2 EIF3LP2 SERINC4 GAPDHP33 VENTXP4 CSTL1 SERPINE3 FTLP3 C10orf95 RP11-110J1.2 KCNIP4 RP11-196I18.3 ZSCAN12P1 FGF9 NSUN6 HOXA1 CTU2 TESK2
SIGLEC7 RP11-124D2.7 ADRA2B ASGR1 ALDH8A1 ZKSCAN4 PPBP C17orf107 RPL6P27 BCL2L11 ZSCAN21 C8orf44 GBA1LP FAM86EP PTPRT LUZP2 KLC3 ZNF85 RP11-804M7.1 ZNG1B FRMPD1 OTUD3 CLBA1 RPL19P14 GPATCH3
ZCCHC4 NDUFC2-KCTD14 WDR59 IL12RB1 BTBD10 EEF1AKMT1 GLIPR1L2 CHRNB2 SPP2 NAPB ANKMY1 HMGN5 CSNK2A3 L3MBTL4 SUV39H2 MTND5P11 MIEF2 EPC2 CENPI SELENOK TSNARE1 FOXJ2 ZNF518B METTL2B SYMPK
PDCL3 RP5-862P8.2 PIGB AP4M1 ANP32A RPA3 SNRNP35 POC1B-GALNT4 RAB29 RNF8 ZNF277 RPS6KA1 PDZK1 TRAPPC14 MITF HSPBAP1 CTR9 EXOC6 ANKAR PTPN6 AC010886.2 NUTM2D RPSAP48 ABHD17B PGAP3
COMMD3-BMI1 DHX38 NSMCE3 GTF2B TRIP4 ZNF829 TUBB1 ZC2HC1A NEUROD2 PEX11B DNM1P46 DCAF10 ZNF548 ITGA2B C16orf89 ZNF320 MCAT DNAJC17 MAGEH1 MATK P2RY13 CLEC12A ZACN C3orf70 TRIM13
GREB1 CEP57L1 CFAP68 ZNF398 YOD1 DUSP22 FBH1 FGF11 INTS7 IFT22 PIGV KLHL27 TEX2 KCNJ5 FAM184B TOGARAM2 C17orf58 GRAP2 ELP4 PLAG1 DNTTIP2 RP11-154D6.2 SESN1 ZNF226 RSPH3
POC1B BRIX1 NUDCD2 UNC13D TMEM176A RAB27B C1orf216 TENT5C KIT XTBD1 LAMC2 HOXD8 SRRM4 C2orf92 PPP1R21 AHCYL2 NFKBIE NAMPTP1 RUNX1 SLCO2A1 PSMG1 KAT14 TRMT44 TUFT1 POMK
RAB3D TNKS2 TRIM25 STXBP2 RHOF DNAH1 CRIPT H2BC9 PEX16 RANBP10 KCTD7 IFFO2 SPPL2B POU5F2 PHYH TIAM1 ZNF518A HERPUD2 TXNDC16 ZNRF1 RP1-283E3.4 GCM1 ASCC1 HGH1 PRPF38A
GRK6 RP11-488C13.1 UBE2Q2P1 CASP2 AARSD1 H4C16 WHAMM CCDC57 TMC5 SLC45A4 ANO8 CTBS DMAP1 ING1 TRAPPC6B CCDC9B TRPT1 CTNS PPP1R13L SMIM19 C19orf25 TNFAIP8 CDS2 PPARGC1B C12orf57
ZNF571 LDLRAD3 MTA3 ADAT1 NABP2 ELP3 PIGA TOPORS CIITA PRR14L ATP2A3 TTL FBXO48 CRYBB2P1 DERL2 C11orf98 WBP1 C5orf24 UMPS RNF220 POFUT4 SH3BP1 KIFBP ZNF121 PHF11
NLK SAMTOR SUDS3 TMEM222 FES SUPT20H MT1G MAP2K3 HLA-L UBALD2 AP2A2 SETP5 MYO10 H2AC18 SLC37A2 PQBP1 LRATD2 EPB41L5 ZNG1A ACAP3 AHR ARHGAP9 CHL1 MCUB PAQR5
ATAD3C SP100 PCIF1 ALG10B CLCN5 TTC28 SNRPA GMPPB RALGAPA1 LMBR1L TRIM66 TSSC2 PRKAA1 SLC37A4 MOB1B EIF4A2 CEP295 ARPIN-AP3S2 TPTEP1 NRGN TMEM9B MMRN1 AMDHD2 STK25 NPEPPS
